# Lobar holoprosencephaly

Organism: Homo sapiens
Source: Orphanet rare diseases and associated genes

A form of holoprosencephaly characterized by separation of the right and left cerebral hemispheres and lateral ventricules with some continuity only across the frontal neocortex, especially rostrally and ventrally. Craniofacial features are variable may include ocular hypotelorism, midline cleft lip (complete or partial) and/or flat nose amongst other features.

Associated genes (16):
- CDON (cell adhesion associated, oncogene regulated): disease-causing germline mutation(s)
- CRIPTO (cripto, EGF-CFC family member): disease-causing germline mutation(s)
- DISP1 (dispatched RND transporter family member 1): disease-causing germline mutation(s)
- DLL1 (delta like canonical Notch ligand 1): disease-causing germline mutation(s)
- FGF8 (fibroblast growth factor 8): disease-causing germline mutation(s)
- FGFR1 (fibroblast growth factor receptor 1): candidate gene tested, (not yet assessed) PMID:27363716
- FOXH1 (forkhead box H1): disease-causing germline mutation(s)
- GAS1 (growth arrest specific 1): disease-causing germline mutation(s)
- GLI2 (GLI family zinc finger 2): disease-causing germline mutation(s)
- NODAL (nodal growth differentiation factor): disease-causing germline mutation(s)
- PTCH1 (patched 1): disease-causing germline mutation(s)
- SHH (sonic hedgehog signaling molecule): disease-causing germline mutation(s)
- SIX3 (SIX homeobox 3): disease-causing germline mutation(s)
- STIL (STIL centriolar assembly protein): disease-causing germline mutation(s), PMID:29785796
- TGIF1 (TGFB induced factor homeobox 1): disease-causing germline mutation(s)
- ZIC2 (Zic family zinc finger 2): disease-causing germline mutation(s)

Identifier: ORPHA:93924
Parent terms: is a Holoprosencephaly
